# Gbx1 (gastrulation brain homeobox 1)

Organism: Mus musculus
Source: DoRothEA, low-confidence levels D and E
Confidence scale: A (highest, curated) to E (lowest, predicted from motifs or co-expression)

Confidence E, positive mode of regulation (418):
1700088E04Rik Depdc1b Thyn1 Cdkl2 Chd1l Klhl14 Aldh1b1 Slc25a19 Gjd4 Wdr35 BC031181 Calm1 Mobp Acad8 Or5h19 Cyp3a41b Otol1 Rab3gap1 Tal1 Nfxl1 Nfatc4 Kcnj13 Psat1 Tlx2 Tmem45b
Zmpste24 Inhba Cav1 Ston2 Rnf216 Arfgef3 Dph5 1110004F10Rik Lmo2 Fas Tecta Adcy7 Sco1 Ptpn13 Cracdl Gabra4 Morc4 Slc7a13 Usp11 Slfn2 Rttn Traf3ip2 Nedd4l Cyp3a59 Hspa9
Crisp2 Glis3 Gprc5c Ccr5 Vwa3a Toe1 Bcas3 Cyp4x1 Vps54 Zfhx3 Tlcd4 Nkain1 Col19a1 Try4 Aimp1 Tiam2 Smtnl2 Meox1 Dio2 Pbrm1 Cyp3a16 Tgm1 Dexi Gabrg1 Cdk14
Golm1 Tsga13 Cnmd Pde4d Nmrk1 Trim31 Cyp3a44 Grap2 Cngb3 Tgfbi Miga2 Dnah6 Cyp3a41a Ncapd2 Rassf6 Arhgap22 Arid4b Ovch2 Ptdss1 1110065P20Rik Fbxl13 Prdm12 Vsig8 Pde7a Yme1l1
Ren1 Lrrc2 Pkhd1 Prdm10 Krt25 Hmgn1 Cav2 Plxnb1 Bltp1 Ogt Ank2 Stra6 Atp6v0a4 Ccdc3 Gda Rxylt1 Upf1 Pin4 Slfn1 Dtd1 Ca14 Prpf4b Cry1 Traf2 Unc5a
Hook1 Sox3 Or4c123 Frg2f1 Magee1 Armcx1 Or4c102 Cpne1 Apba2 Gstk1 Blk Dnajb4 Aldh1a2 Or5h23 Tmem39b Slc18a1 Mrps15 Or5h26 Brd3 Tbc1d31 Arhgef18 Syt16 Myom3 Hmox2 Chrd
Gramd2b Med12l Myo3b Rex1bd Slc46a3 Stk35 Reg3b Triqk Tnfaip8l1 L3mbtl4 Nucb2 Mllt6 Ptprz1 Rbm4 Fam186b Stambp Dedd Ms4a6b Ms4a6c Cfap65 Try5 Or10x4 Rab27a Nr1i3 Cldn3
Or5h17 Scart1 Coq10b Pitx1 Or13a1 Sphk1 Ndnf Zfp64 Plaa Or5m9b Ttll2 Sdr9c7 Cnga3 Cyb5b Zfp382 Sel1l Reg3g Usp9y Daam2 Akt2 Dnajc3 Rwdd2a Edaradd Cep55 Eny2
Sall4 Allc Mgrn1 Ak6 Sbno1 Fam174c Gorasp2 Gzmk Or2h1b Galnt16 Vps45 Limk2 Or10x1 Uty Tnrc6c Nudcd1 Ddx11 Zfp652 Atl3 Sclt1 Reg3d Slc22a1 H3c15 Dpp8 Ccdc180
Esrrg Acsf3 Prelid3a P2rx6 Sncaip Txlnb Reg3a Iqsec1 Prss2 Nup214 Tmem69 Brinp2 Gpbp1 Akap9 Pln Or5m9 Zfp608 Prss1 Cyp3a25 Slfn3 Nanp Btbd7 Slc35f4 Try10 Pcbp2
Cyp3a11 Mitf Spag9 Scimp Dmd Rsad2 Atp9b Map1s Oscp1 Bloc1s5 Tbc1d10a Eif3a Syne1 Sec14l1 Rsph3a Nid2 Cdhr1 Ndufc1 Kcna1 Ccdc80 Abtb3 Cdk8 Gip Sycp2l Vdac2
Mmp8 Bspry Sox6 Ptprr Colq Tesk2 Mapk10 Pik3c2a Eya2 Ppbp Kl Nqo1 Pcdh15 Tas2r137 Ahcyl2 Kctd6 Lix1 Alox12 Rcor1 Pde4c Mms19 Zfp78 Heg1 Or9q2 Frmpd3
Irf4 Psme3 5730409E04Rik Snd1 Slfn4 Tox2 Cfap91 Rrm1 Nkain4 Sort1 Kcnt2 Mepe Tmem91 Pdgfra Ostf1 B9d2 Hivep3 Oaz3 Pcyt1b Mapk8 Dpp10 Hoxd4 Zdhhc5 Hepacam Tcf4
Rgmb Cep350 Mrpl51 Slc7a9 Copa Fbxl7 Slu7 Arl4a Lrch3 Htra4 Elp1 Or5h22 Clcn5 Cldn2 H2bc14 Mgst1 Lrrc23 Dnttip2 Myh3 Slc17a1 Or5h18 Mcts1 Hcrt Prss56 Mutyh
Pias4 Ogdhl Ms4a6d Taf9 Fat4 Tdrkh Erc2 Cyp3a13 Vwc2 Suclg2 Gng8 Nrdc Tchh Mff Pcx Zfp853 Or2h2c Prss3 Mid2 Scn4b Or2h1 Clk3 Ccpg1 Smarce1 Crebrf
Retsat Gstcd Fbxo9 Or2h2b Tmem256 Rabgap1l Ambra1 Hey2 Il19 Lrrc4b Zranb1 Rsph3b Gapdhs Neb Lca5l Gal3st1 Stil Stk32c BC035947 Or1d2 Rgs8 Wipf2 Reck Kif5b Mrrf
Calcrl Ptpn12 Ccnd1 Usp2 Usp4 Vps16 Cfap61 Heph Grk6 Cyp3a57 Or5h25 Ntrk2 Krt80 Prg4 Vps39 Cdsn Greb1 Phip
